# axon initial segment (GO:0043194)

Organism: Homo sapiens
Source: miEAA, GO Annotations indirect mature

microRNAs (212):
hsa-miR-4327, hsa-miR-4455, hsa-miR-140-3p, hsa-miR-887-5p, hsa-miR-9-5p, hsa-miR-503-5p, hsa-miR-6780b-3p, hsa-miR-6836-5p, hsa-miR-4273, hsa-miR-7106-5p, hsa-miR-574-5p, hsa-miR-192-3p, hsa-miR-490-3p, hsa-miR-2113, hsa-miR-2909, hsa-miR-615-3p, hsa-miR-6767-5p, hsa-miR-24-3p, hsa-miR-4723-5p, hsa-miR-4777-3p, hsa-miR-7851-3p, hsa-miR-4434, hsa-miR-6893-3p, hsa-miR-5193, hsa-miR-552-5p,
hsa-miR-3689b-3p, hsa-miR-4316, hsa-miR-342-3p, hsa-miR-375-3p, hsa-miR-6133, hsa-miR-8064, hsa-miR-598-5p, hsa-miR-26b-5p, hsa-miR-1193, hsa-miR-8088, hsa-miR-6760-5p, hsa-miR-580-5p, hsa-miR-4667-3p, hsa-miR-412-3p, hsa-miR-181b-3p, hsa-miR-4685-3p, hsa-miR-6837-3p, hsa-miR-3682-5p, hsa-miR-1909-3p, hsa-miR-644a, hsa-miR-4487, hsa-miR-6867-5p, hsa-miR-370-5p, hsa-miR-335-5p, hsa-miR-6513-5p,
hsa-miR-147a, hsa-miR-939-5p, hsa-miR-1343-5p, hsa-miR-3158-3p, hsa-miR-5088-5p, hsa-miR-3911, hsa-miR-383-3p, hsa-miR-6127, hsa-miR-5581-3p, hsa-miR-6758-5p, hsa-miR-181b-5p, hsa-miR-4760-3p, hsa-miR-4728-5p, hsa-miR-8059, hsa-miR-4510, hsa-miR-5695, hsa-miR-6873-5p, hsa-miR-8084, hsa-miR-6867-3p, hsa-miR-7150, hsa-miR-6795-5p, hsa-miR-497-3p, hsa-miR-4640-3p, hsa-miR-511-3p, hsa-miR-7113-5p,
hsa-miR-329-3p, hsa-miR-4300, hsa-miR-3913-3p, hsa-miR-382-3p, hsa-miR-8081, hsa-miR-1228-3p, hsa-miR-5194, hsa-miR-2117, hsa-miR-4681, hsa-miR-6780a-5p, hsa-miR-603, hsa-miR-3619-3p, hsa-miR-181a-5p, hsa-miR-4688, hsa-miR-1207-5p, hsa-miR-483-5p, hsa-miR-4763-3p, hsa-miR-4282, hsa-miR-6785-5p, hsa-miR-4474-3p, hsa-miR-6734-5p, hsa-miR-149-3p, hsa-miR-6825-5p, hsa-miR-629-3p, hsa-miR-4531,
hsa-miR-660-3p, hsa-miR-3166, hsa-miR-493-3p, hsa-miR-3940-3p, hsa-miR-181d-5p, hsa-miR-26b-3p, hsa-miR-4646-5p, hsa-miR-1914-3p, hsa-miR-4284, hsa-miR-4262, hsa-miR-6884-5p, hsa-miR-5010-3p, hsa-miR-6852-5p, hsa-miR-3184-5p, hsa-miR-6749-3p, hsa-miR-4516, hsa-miR-4471, hsa-miR-6870-5p, hsa-miR-377-3p, hsa-miR-758-3p, hsa-miR-34a-5p, hsa-miR-486-3p, hsa-miR-6726-5p, hsa-miR-4469, hsa-miR-218-5p,
hsa-miR-6752-3p, hsa-miR-450a-1-3p, hsa-miR-452-3p, hsa-miR-485-5p, hsa-miR-3650, hsa-miR-3688-5p, hsa-miR-6783-3p, hsa-miR-6779-5p, hsa-miR-6738-5p, hsa-miR-6129, hsa-miR-3689a-3p, hsa-miR-3689c, hsa-miR-6742-3p, hsa-miR-204-3p, hsa-miR-939-3p, hsa-miR-5703, hsa-miR-4290, hsa-miR-4287, hsa-miR-7847-3p, hsa-miR-627-5p, hsa-miR-7974, hsa-miR-1296-5p, hsa-miR-708-5p, hsa-miR-3691-3p, hsa-miR-3122,
hsa-miR-4713-5p, hsa-miR-3140-3p, hsa-miR-6722-3p, hsa-miR-5003-3p, hsa-miR-3913-5p, hsa-miR-223-5p, hsa-miR-7-5p, hsa-miR-937-5p, hsa-miR-1294, hsa-miR-1273h-5p, hsa-miR-423-5p, hsa-miR-30c-2-3p, hsa-miR-6727-3p, hsa-miR-338-3p, hsa-miR-6754-3p, hsa-miR-4279, hsa-miR-216b-3p, hsa-miR-6799-5p, hsa-miR-30c-1-3p, hsa-miR-1343-3p, hsa-miR-1266-3p, hsa-miR-6132, hsa-miR-148b-3p, hsa-miR-4722-3p, hsa-miR-6811-5p,
hsa-miR-924, hsa-miR-297, hsa-miR-4736, hsa-miR-8082, hsa-miR-7977, hsa-miR-3665, hsa-miR-5591-5p, hsa-miR-6756-5p, hsa-miR-362-3p, hsa-miR-181c-5p, hsa-miR-370-3p, hsa-miR-4656, hsa-miR-6887-5p, hsa-miR-567, hsa-miR-7113-3p, hsa-miR-7111-5p, hsa-miR-4496, hsa-miR-6883-5p, hsa-miR-30b-3p, hsa-miR-6856-5p, hsa-miR-891a-3p, hsa-miR-125a-3p, hsa-miR-7156-5p, hsa-miR-4446-3p, hsa-miR-4711-3p,
hsa-miR-920, hsa-miR-6798-5p, hsa-miR-6743-5p, hsa-miR-6130, hsa-miR-1470, hsa-miR-6788-5p, hsa-miR-6770-5p, hsa-miR-3974, hsa-miR-5698, hsa-miR-8485, hsa-miR-1292-5p, hsa-miR-6511b-5p
